Organism: Homo sapiens
Source: Harmonizome dataset HMDB Metabolites of Enzymes
Set type: metabolite
Association: protein-metabolite associations by manual literature curation
Measurement: association by literature curation

Genes (34):
- MTTP (microsomal triglyceride transfer protein)
- LPL (lipoprotein lipase)
- CEL (carboxyl ester lipase)
- APOC3 (apolipoprotein C3)
- APOB (apolipoprotein B)
- LIPE (lipase E, hormone sensitive type)
- PNPLA4 (patatin like domain 4, phospholipase and triacylglycerol lipase)
- MOGAT2 (monoacylglycerol O-acyltransferase 2)
- PNLIPRP1 (pancreatic lipase related protein 1)
- LIPG (lipase G, endothelial type)
- CPT2 (carnitine palmitoyltransferase 2)
- CETP (cholesteryl ester transfer protein)
- MOGAT1 (monoacylglycerol O-acyltransferase 1)
- LIPA (lipase A, lysosomal acid type)
- PLB1 (phospholipase B1)
- APOA1 (apolipoprotein A1)
- DGAT2 (diacylglycerol O-acyltransferase 2)
- LIPC (lipase C, hepatic type)
- PNPLA3 (patatin like domain 3, 1-acylglycerol-3-phosphate O-acyltransferase)
- LIPF (lipase F, gastric type)
- CD36 (CD36 molecule (CD36 blood group))
- MGLL (monoglyceride lipase)
- MOGAT3 (monoacylglycerol O-acyltransferase 3)
- PNLIPRP2 (pancreatic lipase related protein 2 (gene/pseudogene))
- APOA4 (apolipoprotein A4)
- SLC27A1 (solute carrier family 27 member 1)
- P4HB (prolyl 4-hydroxylase subunit beta)
- PNLIP (pancreatic lipase)
- APOE (apolipoprotein E)
- APOA5 (apolipoprotein A5)
- CES1 (carboxylesterase 1)
- CPT1B (carnitine palmitoyltransferase 1B)
- DGAT1 (diacylglycerol O-acyltransferase 1)
- CPT1A (carnitine palmitoyltransferase 1A)

Gene list: TG(20:3(5Z,8Z,11Z)/18:3(6Z,9Z,12Z)/20:4(8Z,11Z,14Z,17Z))
Link: http://www.hmdb.ca/metabolites/HMDB51170
